Gene set: mnd1
Organism: Homo sapiens
Source: Harmonizome dataset GeneRIF Biological Term Annotations
Set type: biological term
Association: gene-biological term associations from literature-supported statements describing functions of genes
Measurement: association by literature curation
meiotic nuclear divisions 1 homolog (S. cerevisiae). The product of the MND1 gene associates with HOP2 (MIM 608665) to form a stable heterodimeric complex that binds DNA and stimulates the recombinase activity of RAD51 (MIM 179617) and DMC1 (MIM 602721) (Chi et al., 2007 [PubMed 17639080]). Both the MND1 and HOP2 genes are indispensable for meiotic recombination.[supplied by OMIM, Mar 2008] (NCBI Entrez Gene Database, 84057)

Genes (4):
- ACR (acrosin)
- SPATA22 (spermatogenesis associated 22)
- GAPDHS (glyceraldehyde-3-phosphate dehydrogenase, spermatogenic)
- MND1 (meiotic nuclear divisions 1)
